PMC7270498 F2
Homo sapiens, Enrichr library PFOCR Pathways 2023

Study: PMC7270498
Set type: genes read from a pathway figure of a published paper
Resource: https://pfocr.wikipathways.org/

Genes (14):
- ATG12 (autophagy related 12)
- ATG16L1 (autophagy related 16 like 1)
- ATG4D (autophagy related 4D cysteine peptidase)
- ATG5 (autophagy related 5)
- BAX (BCL2 associated X, apoptosis regulator)
- BID (BH3 interacting domain death agonist)
- FADD (Fas associated via death domain)
- FAS (Fas cell surface death receptor)
- FASLG (Fas ligand)
- MTOR (mechanistic target of rapamycin kinase)
- PTEN (phosphatase and tensin homolog)
- TP53INP1 (tumor protein p53 inducible nuclear protein 1)
- TRP53INP1
- ULK1 (unc-51 like autophagy activating kinase 1)
